cranial skeletal system development
Danio rerio, ZFIN single-gene phenotypes, by affected structure or process

The process whose specific outcome is the progression of a cranial skeletal system over time, from its formation to the mature structure. The cranial skeletal system is the skeletal subdivision of the head, and includes the skull (cranium plus mandible), pharyngeal and/or hyoid apparatus.

Identifier: GO:1904888
Parent terms: is a animal gross anatomical part developmental process
Child terms with annotated genes: embryonic cranial skeleton morphogenesis (104); craniofacial suture morphogenesis (4)
Aspect: biological process

Genes whose perturbation gives this phenotype (34):
- cfdp1 (chromatin remodeling protein CFDP1): (disrupted) AB + MO1-cfdp1 ZDB-PUB-171107-6
- chd2 (chromodomain helicase DNA binding protein 2): (delayed) WT + MO1-chd2 ZDB-PUB-240825-12
- dcaf7 (ddb1 and cul4 associated factor 7): (disrupted) WT + MO1-dcaf7 + MO2-dcaf7 ZDB-PUB-161124-5
- ep300a (EP300 lysine acetyltransferase a): (disrupted) gib1002Tg + MO4-ep300a ZDB-PUB-180208-2
- ep300b (EP300 lysine acetyltransferase b): (disrupted) gib1002Tg + MO3-ep300b ZDB-PUB-180208-2
- erbb3b (erb-b2 receptor tyrosine kinase 3b): (disrupted) AB + MO2-erbb3b ZDB-PUB-231128-3
- frk (fyn related Src family tyrosine kinase): (disrupted) WT + MO1-frk + MO2-frk ZDB-PUB-220908-8
- gnptab (N-acetylglucosamine-1-phosphate transferase subunits alpha and beta): (process quality) WT + MO1-gnptab ZDB-PUB-150926-4
- golgb1 (golgin B1): (process quality) golgb1<sa11389/sa11389> ZDB-PUB-171103-13; (process quality) golgb1<bsl077/bsl077> ZDB-PUB-171103-13
- hes4 (hes family bHLH transcription factor 4): (disrupted) her9<uky2/uky2> ZDB-PUB-200711-8
- kng1 (kininogen 1): (disrupted) zf220Tg + MO2-kng1 ZDB-PUB-140722-17; (disrupted) WT + MO2-kng1 ZDB-PUB-140722-17; (disrupted) WT + MO1-kng1 ZDB-PUB-140722-17
- lrp13b (low-density lipoprotein receptor related-protein 13 b): (process quality) lrp13b<au29/au29> (AB) ZDB-PUB-191120-10; (process quality) lrp13b<au113/au113> ZDB-PUB-191120-10
- ltbp1 (latent transforming growth factor beta binding protein 1): (disrupted) TU + MO1-ltbp1 ZDB-PUB-220324-9
- mapk3 (mitogen-activated protein kinase 3): (disrupted) zf195Tg + CRISPR1-mapk3 (AB) ZDB-PUB-190926-10
- panx3 (pannexin 3): (disrupted) WT + MO1-panx3 + MO4-tp53 ZDB-PUB-150718-4
- psmb1 (proteasome 20S subunit beta 1): (decreased process quality) psmb1<hi2939Tg/hi2939Tg> ZDB-PUB-221209-7
- psmc6 (proteasome 26S subunit, ATPase 6): (decreased process quality) psmc6<hi3593Tg/hi3593Tg> ZDB-PUB-221209-7
- satb2 (SATB homeobox 2): (decreased process quality) satb2<svn1/svn1> ZDB-PUB-211022-41
- scfd1 (sec1 family domain containing 1): (disrupted) scfd1<nju201Gt/nju201Gt> ZDB-PUB-161117-1
- sez6l2 (seizure related 6 homolog (mouse)-like 2): (disrupted) zf195Tg + CRISPR5-sez6l2 (AB) ZDB-PUB-190926-10
- sf3b4 (splicing factor 3b, subunit 4): (disrupted) sf3b4<hi1159Tg/hi1159Tg> ZDB-PUB-240321-6
- si:dkey-243i1.1 (si:dkey-243i1.1): (disrupted) si:dkey-243i1.1<sa22657/sa22657> ZDB-PUB-171117-4
- sox9a (SRY-box transcription factor 9a): (decreased occurrence) sox9a<hi1134Tg/hi1134Tg> ZDB-PUB-150926-4
- specc1la (sperm antigen with calponin homology and coiled-coil domains 1-like a): (disrupted) WT + MO2-specc1la ZDB-PUB-141031-3
- specc1lb (sperm antigen with calponin homology and coiled-coil domains 1-like b): (disrupted) WT + MO2-specc1lb ZDB-PUB-141031-3
- taf1 (TAF1 RNA polymerase II, TATA box binding protein (TBP)-associated factor): (disrupted) taf1<stl456/stl456> ZDB-PUB-231002-109
- taf5 (TAF5 RNA polymerase II, TATA box binding protein (TBP)-associated factor): (disrupted) taf5<stl852/stl852> ZDB-PUB-231002-109
- taok2a (TAO kinase 2a): (disrupted) zf195Tg + CRISPR-taok2a (AB) ZDB-PUB-190926-10
- taok2b (TAO kinase 2b): (disrupted) zf195Tg + CRISPR1-taok2b (AB) ZDB-PUB-190926-10
- tfap2e (transcription factor AP-2 epsilon): (process quality) AB/TL + MO3-tfap2e ZDB-PUB-250109-32; (process quality) AB/TL + MO2-tfap2e ZDB-PUB-250109-32
- wdr11 (WD repeat domain 11): (process quality) AB/TL + MO2-wdr11 ZDB-PUB-171222-2; (process quality) AB/TL + MO1-wdr11 ZDB-PUB-171222-2
- zfhx4 (zinc finger homeobox 4): (process quality) AB/TL + CRISPR1-zfhx4 + CRISPR2-zfhx4 + CRISPR3-zfhx4 + CRISPR4-zfhx4 + CRISPR5-zfhx4 ZDB-PUB-241220-1; (process quality) AB/TL + MO1-zfhx4 ZDB-PUB-241220-1
- zic1 (zic family member 1 (odd-paired homolog, Drosophila)): (process quality) zf132Tg + CRISPR10-zic1 + CRISPR2-zic1 + CRISPR9-zic1 ZDB-PUB-230705-35
- znf703 (zinc finger protein 703): (disrupted) WT + MO1-znf703 ZDB-PUB-150904-15

Further genes annotated to more specific terms (103):
alx1 auts2a bcl11ba bcl9 bmp3 bmp5 boc bptf c1ql4l caspa ccdc28b chd7 chrna1 cnbpa colec11 cpsf4 crip2 crispld2 cyp26b1 ddb1 dhrs9 disc1 disp1 dlx4b dlx5a
dnmt1 dynlt2b edn1 eftud2 fgf20a foxd3 foxe1 foxg1a foxi1 fryl fzd6 fzd8a gata3 gle1 hmgcs1 htt ip6k2a ipmkb itga5 jag1a jag1b kat6a kdm6a kmt2d loxl3b
lrp4 lrp5 lyset mab21l2 masp1 mir27a mkxa msx1a msx1b msx3 nectin1a nek1 nkx3-2 nolc1 ntn1a pcgf1 pdgfra phf8 pkd1a pknox1.2 plcb3 plod3 pls3 polr1a prdm1a
rbms3 rnf2 rpl13 sec13 sec24d selenoh smad5 smchd1 snord118a sox32 sp7 stxbp1a tfap2a thap11 tinagl1 tmem165 tp73 vgll2a wdr43 wls wnt11 wnt3a wnt4 wnt5b wnt9a
yap1 zic2a zic2b
